mitotic nuclear membrane reassembly
Homo sapiens, Harmonizome dataset GO Biological Process Annotations 2025

Link: http://amigo.geneontology.org/amigo/term/GO:0007084
Set type: biological process
Association: gene-biological process associations from curated gene annotations
Measurement: association by literature curation

Genes (10):
RCC1, SPAST, BROX, REEP4, SIRT2, BANF1, REEP3, UBE2I, VPS4A, ANKLE2
